GO term: negative regulation of ascospore formation
Species: Candida dubliniensis CD36
Database: Gene Ontology annotations
Description: Any process that stops, prevents, or reduces the frequency, rate or extent of ascospore formation, a process in which a sexual spore, named ascospore, from Ascomycete fungi was produced inside an ascus.
Identifier: GO:0075297
Parent terms: is a negative regulation of cell development; is a negative regulation of cell cycle process; is a regulation of ascospore formation; is a negative regulation of sexual sporulation resulting in formation of a cellular spore
Regulates: negatively regulates ascospore formation
Aspect: biological process
Evidence codes: IEA electronic annotation

Genes annotated directly (2):
- CLB2 (B-type cyclin): acts upstream of or within, IEA
- CLB4 (B-type cyclin): acts upstream of or within, IEA
